# ABplppap

Organism: Caenorhabditis elegans
Source: Alliance of Genome Resources curated wild-type expression

embryonic cell

Genes expressed here (4):
- egl-18 (Putative transcription factor egl-18): (Nematoda Life Stage, in situ reporter) PMID:11532911
- elt-6 (Transcription factor elt-6): (Nematoda Life Stage, in situ reporter) PMID:11532911
- hlh-2 (Helix-loop-helix protein hlh-2): (Nematoda Life Stage, immunohistochemistry) PMID:9187144
- ten-1 (EGF-like domain-containing protein;Teneurin-1;Tox-GHH domain-containing protein): (Nematoda Life Stage, in situ reporter) PMID:15936327

Identifier: WBbt:0006028
Parent terms: is a embryonic cell
